establishment of centrosome localization
Mus musculus, Gene Ontology annotations

The directed movement of the centrosome to a specific location.

Identifier: GO:0051660
Synonyms: centrosome positioning; establishment of centrosome localisation
Parent terms: is a centrosome localization; is a establishment of localization in cell; is a establishment of organelle localization
Aspect: biological process
Evidence codes: IBA biological aspect of ancestor; IEA electronic annotation; IMP mutant phenotype; ISO sequence orthology; ISS sequence or structural similarity

Genes annotated directly (8):
- Ezr (ezrin): involved in, IEA; ISO
- Misp (mitotic spindle positioning): involved in, ISS; IEA; ISO
- Pafah1b1 (platelet-activating factor acetylhydrolase, isoform 1b, subunit 1): involved in, ISO; IEA
- Pkhd1 (polycystic kidney and hepatic disease 1): involved in, ISS
- Cep83 (centrosomal protein 83): acts upstream of or within, IMP PMID:23348840 | involved in, IBA
- Fhod1 (formin homology 2 domain containing 1): acts upstream of or within, IMP PMID:24880667
- Dlg1 (discs large MAGUK scaffold protein 1): involved in, IEA; ISO
- Mad2l1 (MAD2 mitotic arrest deficient-like 1): involved in, ISO
